Organism: Macaca mulatta
Source: Gene Ontology annotations
Aspect: biological process
Evidence codes: IEA electronic annotation

Genes annotated directly (1):
- XIAP (X-linked inhibitor of apoptosis): involved in, IEA

GO term: regulation of apoptosis involved in tissue homeostasis
Any process that modulates the occurrence or rate of cell death by apoptosis that results in the maintenance of the steady-state number of cells within a tissue.
Identifier: GO:0060785
Parent terms: is a regulation of apoptotic process; part of homeostasis of number of cells within a tissue
